GO term: amino acid export across plasma membrane
Species: Arabidopsis thaliana
Database: Gene Ontology annotations
Description: The directed movement of amino acids from inside of a cell, across the plasma membrane and into the extracellular region.
Identifier: GO:0032973
Synonyms: amino acid efflux
Parent terms: is a amino acid transmembrane transport; is a export across plasma membrane
Aspect: biological process
Evidence codes: IDA direct assay

Genes annotated directly (1):
- SIAR1 (nodulin MtN21 /EamA-like transporter family protein): acts upstream of or within, IDA PMID:22312005
